GO term: GTPase binding
Species: Rattus norvegicus
Database: Gene Ontology annotations
Description: Binding to a GTPase, any enzyme that catalyzes the hydrolysis of GTP.
Identifier: GO:0051020
Parent terms: is a enzyme binding
Child terms with annotated genes: small GTPase binding (292)
Aspect: molecular function
Evidence codes: IBA biological aspect of ancestor; IDA direct assay; IEA electronic annotation; IPI physical interaction; ISO sequence orthology; TAS traceable author statement

Genes annotated directly (20):
- Bcl2l1 (Bcl2-like 1): enables, IPI with Dnm1l PMID:23792689
- Bin1 (bridging integrator 1): enables, IPI with Dnm1 PMID:9348539
- Clta (clathrin, light chain A): enables, IPI with Dnm1l PMID:23792689
- Grip1 (glutamate receptor interacting protein 1): enables, IPI with Agap2 PMID:21847098
- Hdac3 (histone deacetylase 3): enables, IPI with Rac1 PMID:22679019
- Mff (mitochondrial fission factor): enables, IPI with Dnm1l PMID:23792689
- Mfn2 (mitofusin 2): enables, IDA PMID:14561718; IPI with Rasa1 PMID:15322553
- Nme4 (NME/NM23 nucleoside diphosphate kinase 4): enables, IPI with Opa1 PMID:23150663
- Pak3 (p21 (RAC1) activated kinase 3): enables, IDA PMID:7559638
- Pick1 (protein interacting with PRKCA 1): enables, TAS PMID:15774468
- Plk2 (polo-like kinase 2): enables, IPI with Dnm2 PMID:20802490; IPI with Dnm1l PMID:20802490; IPI with Dnm3 PMID:20802490
- Ppp1r9a (protein phosphatase 1, regulatory subunit 9A): enables, IDA PMID:16525025
- Pqbp1 (polyglutamine binding protein 1): enables, IPI with Dnm2 PMID:23994472
- Ptprn (protein tyrosine phosphatase, receptor type, N): enables, IPI with Dnm1 PMID:16413169
- Rab11fip3 (RAB11 family interacting protein 3): enables, IPI with Opa1 PMID:23150663
- Rab3ip (RAB3A interacting protein): enables, IPI with Rab3a PMID:7532276
- Rabac1 (Rab acceptor 1): enables, IPI with Rab3a PMID:9341137
- Radil (Rap associating with DIL domain): enables, IBA
- Rasip1 (Ras interacting protein 1): enables, IBA; IEA; ISO
- Sh3gl1 (SH3 domain containing GRB2 like 1, endophilin A2): enables, IPI with Dnm1 PMID:9238017

Genes annotated directly: enables, IEA; ISO (15):
- Gnb3 (G protein subunit beta 3)
- Rragc (Ras-related GTP binding C)
- Ambra1 (autophagy and beclin 1 regulator 1)
- Sptbn1 (spectrin, beta, non-erythrocytic 1)
- Flna (filamin A)
- Bnip3 (BCL2 interacting protein 3)
- Rragd (Ras-related GTP binding D)
- Hsp90aa1 (heat shock protein 90 alpha family class A member 1)
- Aimp1 (aminoacyl tRNA synthetase complex-interacting multifunctional protein 1)
- Lcp1 (lymphocyte cytosolic protein 1)
- Marchf5 (membrane associated ring-CH-type finger 5)
- Atg14 (autophagy related 14)
- Becn1 (beclin 1)
- Eprs1 (glutamyl-prolyl-tRNA synthetase 1)
- Stoml2 (stomatin like 2)

Genes annotated directly: enables, ISO (18):
Arhgap19 Atg16l1 Eno1 Fnbp1l Gnb1 Gnb2 Golga4 Iars1 Lamtor1 Lamtor1l1 Myl12a Myl12b Pou4f1 Preb Rasa1 Rragb Ulk1 Ybx1

Further genes annotated to more specific terms (284):
Nckap1, Atp7a, Llgl1, C3h15orf62, Kpnb1, Rab34, Ehbp1l1, Micall1, Exoc2, Dennd5a, Lrrk2, Pih1d2, Net1, Cdc42bpb, Ankfy1, Anxa2, Sytl5, Nup153, Rassf1, Rcc2, Diaph2, Arhgef16, Sgsm2, Xpo4, Bicd1,
Ralbp1, Errfi1, Pkn1, C9orf72, Rabggta, Dvl1, Gdi2, Rims1, Dock2, Ipo11, Cdc42se2, Dock3, Sgsm1, Kif3a, Yipf1, Gdi1, Arhgdib, Vps4a, Cyfip2, Dennd1c, Wdr44, Erc1, Cyria, Rnf41, Rinl,
Xpo6, Tbc1d7, Tmem127, Vps9d1, Ehd1, Rangap1, Myrip, Nox1, Eps8, Birc5, Rilp, Arhgap1, Srgap2, Tbc1d13, Myo5b, Rhobtb3, Xpo1, Rasgrp3, Tsc2, Vcl, Arhgap44, Gga1, Rock2, Pex5l, Golga5,
Hps6, Pot1b, Ocrl, Dennd1a, Xpot, Lztr1, Cyfip1, Nsf, Mtss2, Fmnl3, Map3k11, Mical1, Dgki, Ift20, Garre1, Rilpl2, Iqgap2, Rab11fip2, Als2, Ap1g1, Pfn1, Afdn, Daam2, Tnpo3, Abi2,
Rin3, Mtmr7, Rab11fip5, Nxt1, Odf2, Sytl1, Ranbp2, Sgsm3, Rph3a, Dock11, Stx4, Diaph1, Inf2, Daam1, Rtkn, Ipo8, Srgap1, Dock7, Usp6nl, Itpka, Ipo5, Rap1gap, Ranbp17, Braf, Fgd1,
Diaph3, Ranbp10, Sytl2, Gria1, Sike1, Yipf2, Rin1, Rph3al, Chm, Rock1, Hace1, Myo1c, Pard6a, Ralbp1l1, Dennd1b, Usp33, Rac1, Rabgap1, Rap1a, Cyrib, Rilpl1, Npc1l1, Ppp6r1, Lsm2, Cdc42ep2,
Fmnl1, Cdc42se1, Tbc1d21, Rims2, Rab11fip1, Rims3, Adcyap1r1, Xpo7, Ric1, Rgl3, Sorl1, Cse1l, Rapgef4, Pkn3, Ipo4, Ngfr, Tbc1d20, Kif16b, Dapk3, Ipo13, Iqgap3, Arhgef7, Rcc1, Dvl2, Rangrf,
Akap13, Farp1, Pkn2, Ncf2, Ankrd27, Cav1, Ipo9, Strn3, Bicdl1, Arhgap20, Hps4, Sh3bp4, Coro1c, Micall2, Myo9b, Rbsn, Cimap3, Dock4, Raf1, Rapgef6, Depdc5, Atp6ap1, Sytl4, Prkaca, Fmnl2,
Tbc1d30, Pde6d, Noxa1, Ybx3, Ipo7, Rabgap1l, Dmxl2, Pak1, Arhgef2, Drc4, Rab7a, Exph5, Ect2, Bicd2, Dennd5b, Rab3gap1, Rabggtb, Als2cl, Sod1, Unc13d, Picalm, Nutf2, Mycbp2, Gga2, Myo5a,
Slmap, Git2, Dnm1l, Gga3, Dennd10, Evi5l, Tnpo1, Map2k1, Kif3b, Evi5, Exoc8, Arhgdia, Cib1, Ap3m1, Git1, Cdc42ep1, Xpo5, Acap2, Prkch, Ranbp3, Rusc2, Rasgrf1, Mapkap1, Kntc1, Cdc42ep4,
Whamm, Pex5, Plce1, Rgp1, Rims4, Strip1, Brk1, Rab11fip4, Sytl3, Ralbp1l3, Tnpo2, Tnfaip1, Abca1, Rab3gap2, Chml, Ehbp1, Dock10, Dock9, Bicdl2, Wasf1, Tamalin, Iqgap1, Rabgef1, Mlph, Dock5,
Pak2, Rptor, Ndrg1, Rnf152, Was, Plekhg2, Exoc5, Dvl3, Rab29
